Disease: severe acute respiratory syndrome
Species: Drosophila melanogaster
Database: Alliance of Genome Resources disease annotations
Description: A Coronavirus infectious disease that results in infection located in respiratory tract, has material basis in Severe acute respiratory syndrome coronavirus (SARS-CoV or SARS-CoV-1), a subtype of Betacoronavirus pandemicum, which is transmitted by droplet spread of respiratory secretions, transmitted by ingestion of contaminated food, or transmitted by fomites. The infection has symptom fever, has symptom headache, has symptom body aches, has symptom dry cough, and has symptom hypoxia.
Identifier: DOID:2945
Synonyms: SARS; SARS (Severe Acute Respiratory Syndrome); SARS-CoV infection
Parent terms: is a Coronavirus infectious disease; is a syndrome; is a Respiratory Tract Infections
Evidence codes: IEA electronic annotation

Associated genes (36):
- Spn43Aa (Serpin 43Aa): marker via orthology, IEA based on SERPINA3 (Hsa)
- Tsp96F (Tetraspanin 96F): marker via orthology, IEA based on CD9 (Hsa)
- Spn42Dd (Serpin 42Dd): marker via orthology, IEA based on SERPINA3 (Hsa)
- Acer (Angiotensin-converting enzyme-related): implicated via orthology, IEA based on ACE2 (Hsa)
- Spn28Dc (Serpin 28Dc): marker via orthology, IEA based on SERPINA3 (Hsa)
- vri (vrille): marker via orthology, IEA based on NFIL3 (Hsa)
- Drice (Death related ICE-like caspase): marker via orthology, IEA based on CASP3 (Hsa)
- lectin-24Db (lectin-24Db): implicated via orthology, IEA based on CLEC4M (Hsa)
- Decay (Death executioner caspase related to Apopain/Yama): marker via orthology, IEA based on CASP3 (Hsa)
- Spn88Eb (Serpin 88Eb): marker via orthology, IEA based on SERPINA3 (Hsa)
- Spn28F (Serpin 28F): marker via orthology, IEA based on SERPINA3 (Hsa)
- Spn28Db (Serpin 28Db): marker via orthology, IEA based on SERPINA3 (Hsa)
- Spn47C (Serpin 47C): marker via orthology, IEA based on SERPINA3 (Hsa)
- Spn88Ea (Serpin 88Ea): marker via orthology, IEA based on SERPINA3 (Hsa)
- Dcp-1 (Death caspase-1): marker via orthology, IEA based on CASP3 (Hsa)
- Tehao (tehao): marker via orthology, IEA based on TLR2 (Hsa)
- CG11951 (uncharacterized protein): marker via orthology, IEA based on ANPEP (Hsa)
- CG34355 (uncharacterized protein): marker via orthology, IEA based on THBD (Hsa)
- Spn27A (Serpin 27A): marker via orthology, IEA based on SERPINA3 (Hsa)
- Spn53F (Serpin 53F): marker via orthology, IEA based on SERPINA3 (Hsa)
- bnl (branchless): marker via orthology, IEA based on FGF7 (Hsa)
- superdeath (Suppressor of ER stress-induced death): marker via orthology, IEA based on ANPEP (Hsa)
- Spn31A (Serpin 31A): marker via orthology, IEA based on SERPINA3 (Hsa)
- knk (knickkopf): marker via orthology, IEA based on THBD (Hsa)
- Spn28Da (Serpin 28Da): marker via orthology, IEA based on SERPINA3 (Hsa)
- SP1029 (SP1029): marker via orthology, IEA based on ANPEP (Hsa)
- Ance-3 (Ance-3): implicated via orthology, IEA based on ACE2 (Hsa)
- Spn38F (Serpin 38F): marker via orthology, IEA based on SERPINA3 (Hsa)
- Stat92E (Signal-transducer and activator of transcription protein at 92E): implicated via orthology, IEA based on Stat1 (Mmu)
- Spn28B (Serpin 28B): marker via orthology, IEA based on SERPINA3 (Hsa)
- CG31445 (uncharacterized protein): marker via orthology, IEA based on ANPEP (Hsa)
- nec (necrotic): marker via orthology, IEA based on SERPINA3 (Hsa)
- Tl (Toll): marker via orthology, IEA based on TLR2 (Hsa)
- if (inflated): marker via orthology, IEA based on ITGA2B (Hsa)
- Spn55B (Serpin 55B): marker via orthology, IEA based on SERPINA3 (Hsa)
- Toll-9 (Toll-9): marker via orthology, IEA based on TLR2 (Hsa)
